Disease: Meier-Gorlin syndrome 8
Species: Saccharomyces cerevisiae S288C
Database: Alliance of Genome Resources disease annotations
Description: A Meier-Gorlin syndrome that has material basis in compound heterozygous mutation in the MCM5 gene on chromosome 22q12.
Identifier: DOID:0080255
Synonyms: MCM5-RELATED CONDITION; MGORS8
Parent terms: is a autosomal recessive disease; is a Meier-Gorlin syndrome
Evidence codes: IEA electronic annotation

Associated genes (1):
- MCM5 (MCM DNA helicase complex subunit MCM5): implicated via orthology, IEA based on MCM5 (Hsa)
